Gene list: SARS
Species: Homo sapiens
Database: Harmonizome dataset Pathway Commons Protein-Protein Interactions
Description: seryl-tRNA synthetase. This gene belongs to the class II amino-acyl tRNA family. The encoded enzyme catalyzes the transfer of L-serine to tRNA (Ser) and is related to bacterial and yeast counterparts. Multiple alternatively spliced transcript variants have been described but the biological validity of all variants is unknown. [provided by RefSeq, Jul 2010] (NCBI Entrez Gene Database, 6301)
Link: http://www.ncbi.nlm.nih.gov/gene/6301
Set type: interacting protein
Association: protein-protein associations from low-throughput or high-throughput protein-protein interaction data
Measurement: association by data aggregation

Genes (871):
PHB2, RPL19, TARS1, NIF3L1, ILF2, NSUN2, SLC2A1, INPPL1, TUBG1, ATP5PO, RPS18, ATP5ME, HADHA, PCK2, HSPH1, H2BC13, LRPPRC, GLRX3, PPIL1, RPL23, RUVBL1, ARCN1, SFPQ, RPS14, LYPLA2,
HNRNPH3, EIF4A1, TRIM28, FUBP3, ACTC1, HADH, EIF4G1, HSD17B10, MCM6, SSR4, EPN1, PELO, PTBP1, EIF4G3, RAC1, HSP90B1, ANXA2, PARP4, PDIA4, PIK3R2, UTP18, WDR36, SQSTM1, BZW1, KRT6A,
NME2, RPL28, RAP2C, HSPB1, DOHH, PSMA5, EIF3K, NDUFA8, YBX3, DDX52, PES1, HNRNPD, ANXA1, CCN1, MSH6, RALY, CTTN, RPS2, SNX3, CLTC, PGK1, TMX1, MYO9B, RPL4, PHGDH,
PRRC2C, AP2S1, VARS1, NUP210, ACOT8, TRAP1, RPS15A, DIAPH1, SLC3A2, SQOR, PRDX1, ADAMTSL4, VPS45, VDAC2, VPS35, ANP32A, CHMP4B, HNRNPF, TNPO1, TOP1, PFKL, ENO1, EIF3M, NACA, SRSF6,
CORO1C, ATP5F1B, STOM, RAF1, TNPO2, RPL31, PSMC3, MDH2, RPL18, IMMT, ALDH18A1, DNAJB6, DDX21, DDX39B, UBE2NL, ACTB, TMPO, LTA4H, MARK2, MYH9, ARHGEF2, SEPTIN7, TYMS, HELLS, CCT5,
DNM1L, MYBBP1A, G6PD, PI4KA, TNIK, MYO9A, TPR, RAC2, GAPDH, UFC1, RPL26, PSMB1, YTHDF2, CDK5, ATXN2L, YWHAZ, NUP205, XRCC6, VDAC1, IQGAP1, CCT4, RPL38, WDR77, HBE1, RFC5,
INPP4B, AP2M1, HBG2, GTF2E1, PDIA3, PDHA1, BCR, HSPA1B, ZNF281, PPP1CC, HSPA8, MSH2, HNRNPU, LDHB, EIF3L, ESYT1, HDHD5, RAP1B, HSD17B4, HACL2, CNBP, HNRNPDL, TUBA3C, TIA1, ATP5MF,
HNRNPR, ABCB7, TPM1, DIMT1, ANP32E, EEF1G, SAR1B, SLC25A11, AHCY, KYNU, RBM14, RAB1A, RCC1, AKAP8, IRS4, FBL, UFM1, RPS6, SDHB, CUL3, APEX1, VIM, AGFG1, BLVRB, IDH3A,
EPRS1, ALDOA, PPP1CA, SLC25A12, GABARAPL2, FERMT3, GOLGA1, HSPA5, FLAD1, ARF4, TARDBP, UBE2L3, SRP14, ACP1, IDH1, SMC2, POLE3, DSP, ATP1A1, FBXW7, ALDOC, SSBP1, KRT9, ELP1, RPS13,
LMNB1, CAPZA1, SNRPA1, KRT19, PPP6C, SEC61B, NTPCR, HBG1, PRKAR2A, MSN, ERLIN1, OSBPL6, IPO5, SPTBN1, MYL4, RPN1, ABCE1, ARPC4, RPS27, LDHA, OPA1, SF3B1, MAPRE1, NSDHL, IRAK1,
CAPNS1, STMN1, PALLD, GARS1, NDUFS2, RPL21, RAN, PUM1, UPF1, SPTAN1, DNAJC7, SNX5, PLOD3, PPIA, SNRPD2, ELAVL1, RPS4X, MAP4, HYOU1, NDUFA2, TFRC, PSMB3, SSRP1, RPS9, JUN,
STIP1, MAPK1, PSMC2, RAB7A, DDX1, CBL, TUBA1B, FKBP4, SNRPD1, NQO1, HNRNPK, POLR2A, ALDH7A1, ARHGAP1, PA2G4, NAT10, NDUFA5, SIRT2, TBC1D15, POLE4, CCT6A, ITGB1, MAX, DNMT1, CHCHD3,
DNAJA2, SND1, MYL6, SRP9, SDCBP, HMGB1, EPS15L1, EPS15, BOLA2, ASS1, NOP56, KRT77, CLTA, SFXN1, PTPN23, CD2AP, RPL8, EML3, PRPF8, C1QBP, NONO, GCN1, RBMX, SEC22B, CEPT1,
RPS5, HNRNPA2B1, PPT1, UBE2M, CSNK1A1, LRRC59, MAPKAP1, PAICS, RPS26, SART3, SLC25A5, RPL13, AP2B1, LIMD1, CAND1, PUS1, ETFA, CDK1, HNRNPA0, IQGAP2, PTPN14, TRMT1L, ARL1, CCAR1, ARF1,
RPL36, COPG2, ACAA1, PRDX3, CAD, CS, EIF3A, PSMA7, ATP6V1C1, TUBGCP2, CIRBP, PSMA3, SYNE1, FUBP1, ATP5F1A, DRG1, MRPL43, SYNCRIP, MRPS22, GOT1, ZYX, U2AF2, TXN, SF1, RBM4,
ATAD3A, RAP2B, KRT1, RPS3, YWHAG, TUBA1C, EIF4ENIF1, PSMB2, SEC61A1, PRPF3, IPO13, TUBA1A, CTSD, SRI, SMCHD1, TAGLN2, POLR2B, PSMD4, MOGS, PDCD10, HIGD1A, TCP1, RPL6, POT1, CHD4,
FLNB, CSNK2B, IARS1, ANAPC1, SRSF9, DNM2, XRN1, GSN, HASPIN, LMNA, RPL11, HMGA1, IST1, ITGA4, GPI, GNAI3, DHX16, RAB35, RPL12, SEC23A, SRSF1, CYCS, RPL14, AFDN, SLC25A1,
PSMD6, ACAD9, TCERG1, RPN2, PGM2, PYCR1, ELAC2, SMARCA5, DNAJA3, KIF2C, EP400, FOXC1, BYSL, VAPA, MTREX, H3-4, PPP2R1A, EIF3I, GTF3C3, RFC4, FTSJ1, EBNA1BP2, SHMT2, TUBB3, RBM3,
PCBP1, RPL10A, OTUB1, RPL30, XPOT, UBL5, AKAP8L, ATIC, RANBP2, TKT, DDX5, PTPN11, H1-10, DUS3L, AKR7A2, YARS1, GSTP1, RPS3A, ETF1, PSMA6, DDX3X, HUWE1, NDUFS3, EEF1A2, EIF3C,
RPL18A, CCT3, RAB10, TUBA4A, NPEPPS, CDK2, MATR3, MCL1, PRDX2, P4HB, SLC25A13, ACLY, RPS25, GATC, CSE1L, FERMT2, PICALM, ALYREF, TLN1, HNRNPL, HSPA9, QARS, RPS7, HDAC2, CDC73,
LGALS1, GSTK1, ABCF1, GTF3C4, TTC27, LONP1, RPP30, TUBB, RPL7A, PDCD6IP, PSMD12, SDHA, QKI, RANBP1, EEF1E1, PKM, PSMD3, TRIM25, RPL35, TTC9C, ITSN2, MBNL1, IDH3B, MYO18A, ARF5,
HERC2, COPA, RPL13A, MRPL19, OSBPL3, CLIC1, CCT7, CNDP2, NME1, STAT5B, EEF2, PABPC1, PRMT5, MRPS23, CFL1, PTGES2, EMD, IPO4, PABPC4, DHX15, DHX29, HNRNPA3, ATP5F1C, MCM5, HSPD1,
HK2, TOP2A, RNH1, GP1BB, H1-4, FLNC, HNRNPH1, DDX6, EEF1D, MSH3, HNRNPM, PSMC1, CAPZB, DDX20, SCAP, FLNA, IGF2BP1, ACTN1, GTF3C2, PAFAH1B3, DCPH1, G3BP1, CBR1, PRXL2A, MCM2,
FANCD2, DDX42, DAZAP1, PUM2, RNGTT, RAVER1, SEC31A, COPB2, GSTO1, HNRNPAB, YBX1, YWHAE, KRT10, NUDT21, DAGLB, MRPS34, DECR1, KPNA2, PSMC6, RPL23A, TUBB4B, HNRNPC, SEC24C, SHOC2, RPLP0,
CHMP2A, NUP155, CACYBP, MYC, IDH2, MEMO1, RAB5C, ANP32B, PSMA4, MTHFD1, PNP, SKP1, FUS, ACTR2, IQGAP3, PKLR, ERCC3, MACROH2A1, OXSR1, PFKP, EPPK1, VCP, NFU1, DHX30, NUMA1,
DDOST, ARHGEF12, HP1BP3, PARP1, ABAT, RFC3, GH1, CRKL, LARP1, PGM1, NUP153, OAT, PLEC, DDX17, PHB1, UBC, HSP90AA1, UBAP2L, RPL7, ATP2A2, AP3D1, TRPS1, MCM3, HNRNPA1, HSPE1,
EIF4G2, PGAM5, RACK1, IPO9, YWHAB, UBE3C, PSMC4, KRT18, NRF1, DYNC1H1, ZNRD2, DTD1, SNRNP70, CLTCL1, ACAT1, UBA5, PDCD6, PCBP2, ASF1A, NAA15, XPO5, LSM3, SMC4, KRT8, SCRIB,
HBA2, RPL27A, XPO1, PSMB6, TUBB6, EFTUD2, GRB2, MARS1, NPM1, IDH3G, JUP, RARS1, KIDINS220, TMED10, SNRNP200, CAPN1, WDR1, FLOT1, SLIRP, P4HA1, TERF1, ACTN4, EEF1B2, PRDX6, PSMB5,
ALDH2, UCK2, KPNB1, ATG7, KHSRP, EIF2S1, TUFM, RPS19, MYO5C, SMARCA4, HADHB, RPL22, PRKDC, VBP1, EIF3B, NFAT5, VASP, FBXW8, RPS8, BUB3, GAK, RPSA, FIS1, PPID, FASN,
ACO2, IGHG1, RPS24, TUBB1, MYH10, PSME3, RPL32, GANAB, ACTR3, NHERF1, TRRAP, PLCB3, MED14, GCDH, AHNAK, CCT2, PPP2R2D, EIF4A3, PPA1, POLE, RPL5, VCAM1, RFC2, PRPF6, IGF2BP2,
PSMB4, TIMM44, COPG1, PCMT1, TINF2, PSMA1, DHX9, TBCD, RTCB, NUCLEOLIN, PIN1, RPS11, TOMM34, ARPC3, PSMD11, STON2, NUP93, PSMD2, EIF4E, ECPAS, ACBD3, RPS10, POLD1, AASS, SLIT2,
PSMD9, RPS21, STAT1, RPS28, NUP133, SIN3A, HIP1R, IPO7, GTF3C1, FARSB, AARS1, HLA-C, DBN1, NUP188, DPM1, PSMA2, ANKRD17, RPS16, PLK1, HEBP2, ALDH1B1, GTF2A1, EIF3E, SNU13, RPL3,
EEF1A1, TPI1, U2SURP, NDUFS1, PPIH, YWHAQ, GMPS, SNRPD3, RPL17, MCM4, RUVBL2, UBR2, AIMP2, RPS20, AP2A1, NUP214, EIF3D, H1-5, VTA1, SNRPF, VCL, HDAC1, PFN1, MMS19, PCM1,
GTF2B, ASNS, PHF5A, RSL1D1, KRT16, GOLGA7, CAPRIN1, XRCC5, PSME4, EZR, ZNFX1, HIP1, ACTL6A, ALMS1, SPTLC1, RPL10, TUBB2A, FKBP1A, PYGB, NUDC, KPNA4, EIF3F, HSP90AB1, RPL15, CCT8,
UBR4, MCM7, GTF2I, NAPA, SUCLG1, TTC1, YES1, ILF3, PRMT1, NEK9, TIAL1, SMARCC1, LARS1, SRM, SYK, DARS1, ZNF121, CPSF7, CBX3, UGDH, CHTF18
